VPS16 (Homo sapiens): relations recorded in curated interaction databases

VPS16 interacts with ACVR1B (IntAct/BioGRID) [PMID 26496610]; AKTIP (BioGRID/HPRD) [PMID 18799622]; AMZ1 (BioGRID) [PMID 33961781]; ARMC5 (BioGRID) [PMID 35687106]; ATP9A (IntAct/BioGRID) [PMID 26496610]; B4GALT2 (BioGRID) [PMID 33961781]; BRD4 (BioGRID) [PMID 30554943]; C1QTNF6 (IntAct/BioGRID) [PMID 26496610]; C9orf163 (BioGRID) [PMID 33961781]; C9orf78 (BioGRID) [PMID 35241646]; CCDC127 (BioGRID) [PMID 33961781]; CDCA5 (BioGRID) [PMID 31010829]; CFH (IntAct/BioGRID) [PMID 26496610]; CFTR (IntAct) [PMID 31324722]; CIAO2A (BioGRID) [PMID 33961781]; CIB3 (BioGRID) [PMID 33961781]; CT55 (IntAct/BioGRID) [PMID 26186194, 28514442, 33961781]; CUL4B (BioGRID) [PMID 30945288]; CXCR4 (BioGRID) [PMID 33961781]; D2HGDH (BioGRID) [PMID 33961781]; DISC1 (IntAct/BioGRID) [PMID 29961565]; DUSP16 (BioGRID) [PMID 33961781]; EPHA1 (IntAct/BioGRID) [PMID 28514442]; ESRP2 (IntAct/BioGRID) [PMID 26496610]; EXOC8 (BioGRID) [PMID 32296183].
VPS16 interacts with FAM167A (IntAct/BioGRID) [PMID 28514442, 33961781]; FBXL9P (BioGRID) [PMID 33961781]; FBXO32 (BioGRID) [PMID 33462405]; FBXO7 (BioGRID) [PMID 27503909]; FBXW5 (BioGRID) [PMID 33961781]; FBXW7 (BioGRID) [PMID 33658012]; GNG13 (BioGRID) [PMID 32296183]; HARS2 (IntAct/BioGRID) [PMID 26496610]; HOOK1 (BioGRID/HPRD) [PMID 18799622]; HOOK2 (BioGRID/HPRD) [PMID 18799622]; HOOK3 (BioGRID/HPRD) [PMID 18799622]; HSPB8 (BioGRID) [PMID 33961781]; HTRA2 (IntAct/BioGRID) [PMID 31617661]; IFITM1 (BioGRID) [PMID 34709727]; IFITM3 (BioGRID) [PMID 34709727]; IMMP1L (IntAct/BioGRID) [PMID 31617661]; IMMP2L (IntAct/BioGRID) [PMID 31617661]; INF2 (BioGRID) [PMID 33961781]; IPO7 (IntAct/BioGRID) [PMID 26496610]; KCNK3 (IntAct) [PMID 36012204]; KIAA1191 (IntAct/BioGRID) [PMID 26496610]; LYPD4 (IntAct/BioGRID) [PMID 28514442, 33961781]; MAPT (IntAct) [PMID 35063084]; MOCS3 (IntAct/BioGRID) [PMID 28514442]; MON1B (IntAct/BioGRID) [PMID 20434987].
VPS16 interacts with MRPL54 (IntAct/BioGRID) [PMID 26496610]; MRPS15 (IntAct/BioGRID) [PMID 26496610]; MRPS17 (BioGRID) [PMID 26496610]; MTMR7 (BioGRID) [PMID 27432908]; MTOR (IntAct/BioGRID) [PMID 26496610]; MYC (BioGRID) [PMID 29467282]; NPAS1 (BioGRID) [PMID 33961781]; NTRK1 (BioGRID) [PMID 25921289]; PIAS1 (IntAct/BioGRID) [PMID 26496610]; PIN1 (BioGRID) [PMID 33961781]; PKNOX1 (IntAct/BioGRID) [PMID 26186194, 28514442, 33961781]; PLEKHA4 (BioGRID) [PMID 31091453]; PLEKHM1 (IntAct/BioGRID) [PMID 33452816]; PMM1 (BioGRID) [PMID 33961781]; PRKN (BioGRID) [PMID 35509820]; PRPF40A (IntAct/BioGRID) [PMID 26496610]; PSMB6 (BioGRID) [PMID 26344197]; PTK2 (IntAct/BioGRID) [PMID 26496610]; RAB7A (BioGRID) [PMID 25445562, 34432599]; RAB9A (BioGRID) [PMID 34079125]; RILP (IntAct/BioGRID) [PMID 25445562]; RIOK2 (IntAct/BioGRID) [PMID 26496610]; RPS11 (IntAct/BioGRID) [PMID 26496610]; SEMA4C (BioGRID) [PMID 33961781]; SOHLH1 (BioGRID) [PMID 33961781].
VPS16 interacts with SRSF2 (BioGRID) [PMID 33961781]; STX17 (IntAct/BioGRID) [PMID 24554770]; STX1A (BioGRID) [PMID 17027648]; STX7 (HPRD) [PMID 11382755]; STXBP1 (BioGRID) [PMID 17027648]; STXBP4 (BioGRID) [PMID 33961781]; SULT1C4 (BioGRID) [PMID 33961781]; TBC1D4 (BioGRID) [PMID 33961781]; TECPR2 (IntAct/BioGRID) [PMID 28514442, 33961781]; TGFBRAP1 (IntAct/BioGRID) [PMID 25266290, 26496610, 33961781, 35271311]; TGOLN2 (IntAct/BioGRID) [PMID 29568061]; TIPARP (BioGRID) [PMID 35439318]; TNPO1 (BioGRID) [PMID 22939629]; TP53 (BioGRID) [PMID 32807901]; TRIM28 (BioGRID) [PMID 29955894]; TRIM67 (BioGRID) [PMID 36215168]; TSR1 (BioGRID) [PMID 22939629]; TTC31 (IntAct/BioGRID) [PMID 26496610]; UBXN6 (BioGRID) [PMID 33961781]; UVRAG (BioGRID/HPRD) [PMID 18552835, 25533187]; VCPIP1 (BioGRID) [PMID 33961781]; VPS11 (IntAct/BioGRID/HPRD) [PMID 11382755, 23901104, 26463206, 26496610, 33961781, 35271311]; VPS18 (IntAct/BioGRID/HPRD) [PMID 11382755, 22939629, 23901104, 25783203, 26463206, 26496610 and 1 more]; VPS33A (IntAct/BioGRID/HPRD) [PMID 11382755, 20190753, 22939629, 23901104, 25783203, 26463206 and 5 more]; VPS39 (IntAct) [PMID 33422265].
VPS16 interacts with VPS41 (IntAct/BioGRID) [PMID 22939629, 26186194, 26463206, 26496610, 28514442, 33961781 and 1 more]; VPS8 (IntAct/BioGRID) [PMID 26463206, 26496610, 35271311]; WAPL (BioGRID) [PMID 22939629]; WHAMMP3 (BioGRID) [PMID 33961781]; ZNF417 (BioGRID) [PMID 32296183]; ZNF800 (IntAct/BioGRID) [PMID 26496610]; ZRANB1 (BioGRID) [PMID 33853758, 35944360]; ZUP1 (BioGRID) [PMID 29576527].
VPS16 is in a complex with AKTIP (CORUM) [PMID 18799622]; EEA1 (CORUM) [PMID 16143105]; HOOK1 (CORUM) [PMID 18799622]; HOOK2 (CORUM) [PMID 18799622]; HOOK3 (CORUM) [PMID 18799622]; RAB5A (CORUM) [PMID 16143105]; TGFBRAP1 (IntAct/CORUM) [PMID 14681455, 23351085, 26463206, 29778605, 31092635]; VPS11 (IntAct/CORUM) [PMID 11382755, 14681455, 16143105, 23351085, 24554770, 26463206 and 2 more]; VPS18 (IntAct/CORUM) [PMID 11382755, 14681455, 16143105, 23351085, 24554770, 26463206 and 2 more]; VPS33A (IntAct/CORUM) [PMID 14681455, 23351085, 24554770, 26463206, 29778605, 31092635]; VPS39 (IntAct/CORUM) [PMID 14681455, 16143105, 23351085, 24554770, 26463206, 29778605]; VPS41 (IntAct/CORUM) [PMID 14681455, 23351085, 24554770, 26463206, 29778605]; VPS8 (IntAct/CORUM) [PMID 14681455, 23351085, 26463206, 29778605, 31092635].